Phenotype: hemolymph
Species: Drosophila melanogaster
Database: FlyBase phenotype annotations (phenotypic class, or the anatomical structure affected)
Description: The plasma, or liquid part of the circulatory system.
Identifier: FBbt:00005061
Synonyms: haemolymph
Parent terms: is a portion of organism substance; part of circulatory system
Child terms with annotated genes: embryonic/larval hemolymph (11); adult hemolymph (2); circulating hemocyte (1)

Genes whose perturbation gives this phenotype (4):
- ap (apterous): ap<4> PMID:28305056
- bw (brown): bw<R47> PMID:17247537; bw<R56> PMID:17247537
- Catsup (Catecholamines up): Catsup<11> PMID:10471719
- PPO1 (Prophenoloxidase 1): PPO1<Bc>

Further genes annotated to more specific terms (12):
C1GalTA, cact, egr, ey, mxc, Pen, Tl, Tps1, Treh, tub, Uch, yl
